# purine-specific mismatch base pair DNA N-glycosylase activity

Organism: Gallus gallus
Source: Gene Ontology annotations
Aspect: molecular function
Evidence codes: IBA biological aspect of ancestor; IEA electronic annotation

Catalysis of the removal of purines present in mismatches, especially opposite oxidized purines, by cleaving the N-C1' glycosidic bond between the target damaged DNA base and the deoxyribose sugar. The reaction releases a free base and leaves an apurinic (AP) site.

Genes annotated directly (2):
- MUTYH (mutY DNA glycosylase): enables, IEA; IBA
- PCNA (proliferating cell nuclear antigen): enables, IEA

Identifier: GO:0000701
Parent terms: is a mismatch base pair DNA N-glycosylase activity
